Set: intestine
Species: Caenorhabditis elegans
Database: WormEnrichr library Anatomy GeneRIF Predicted zscore
Set type: genes predicted for the term from their co-expression with genes already linked to it

Genes (200):
sptf-3, atg-9, pkn-1, sop-3, chd-7, hpo-11, let-711, K10C3.4, lat-1, sur-2, npp-7, pqn-15, cip-2A, taf-6.2, luc-7L3, rgr-1, aakb-2, dip-2, coh-1, lam-2, M106.2, inx-3, lam-1, ccr-4, W04A8.6,
npp-8, rga-4, igcm-3, unc-33, unc-34, pqn-41, gck-4, hrpu-1, ebax-1, dpy-28, epg-7, hcp-6, ten-1, trr-1, citk-1, unc-84, elc-1, lect-2, cpt-1, xrn-1, let-765, rig-4, unc-71, Y92H12BR.3, afd-1,
efn-4, mig-38, pqn-20, ver-3, src-1, cdc-25.2, wnk-1, pat-3, Y79H2A.3, bltp-2, bet-1, emb-5, rga-9, sdc-3, cdh-4, hmp-2, uba-2, sas-1, Y34D9A.7, ubr-5, ssl-1, C06B8.7, lron-11, cbp-1, adr-1,
ama-1, git-1, magu-1, mcd-1, dhhc-8, ecps-1, R09E10.5, lem-2, lrp-2, csk-1, lin-36, ncam-1, pha-4, spt-5, ccar-1, mel-28, mab-20, nurf-1, phf-10, atm-1, rsr-2, icp-1, gei-8, gei-4, spin-4,
F33H2.3, ztf-6, igdb-2, prp-8, zfr-1, sam-10, sup-26, pqn-87, F33E2.5, npp-21, pop-1, scc-3, top-2, set-26, snf-6, cht-1, ugt-53, dpy-22, hex-3, hsp-3, ZK1053.4, cmtr-1, hecd-1, crb-1, Y45G12C.3,
apc-17, tsct-2, fust-1, swsn-4, plx-1, tam-1, lin-38, let-418, H05C05.1, sma-1, arrd-4, mrck-1, sec-16A.2, hcp-1, arid-1, Y75B8A.6, myrf-2, fbxa-168, fbxc-51, cnt-2, Y116A8C.9, Y50D7A.8, pbrm-1, F56A4.4, pqn-59,
hrpr-1, sfa-1, spc-1, pfs-2, sax-3, alg-2, Y53F4B.9, tres-1, rbc-2, pole-1, F39C12.1, chd-3, dgn-1, tlk-1, Y75B8A.8, Y77E11A.7, Y48G1C.8, let-526, cam-1, T26C12.3, C33G3.4, ppm-1.D, unc-40, pqn-65, T24B8.7,
spat-3, F44F1.6, lam-3, mtm-3, smc-4, F08G2.7, snrp-200, vab-1, epi-1, npp-3, M03C11.3, lin-13, ani-1, gex-2, C15C6.3, smc-3, set-16, pis-1, F46H5.4, scc-2, attf-3, vps-50, clec-196, C35E7.5, mep-1
